# NFYC

Organism: Homo sapiens
Source: Harmonizome dataset Pathway Commons Protein-Protein Interactions
Set type: interacting protein
Association: protein-protein associations from low-throughput or high-throughput protein-protein interaction data
Measurement: association by data aggregation

nuclear transcription factor Y, gamma. This gene encodes one subunit of a trimeric complex forming a highly conserved transcription factor that binds with high specificity to CCAAT motifs in the promoters of a variety of genes. The encoded protein, subunit C, forms a tight dimer with the B subunit, a prerequisite for subunit A association. The resulting trimer binds to DNA with high specificity and affinity. Subunits B and C each contain a histone-like motif. Multiple transcript variants encoding different isoforms have been found for this gene. [provided by RefSeq, Dec 2008] (NCBI Entrez Gene Database, 4802)

Genes (40):
ADNP2, ARID2, ATF6, ATF6B, BICRA, BICRAL, CDK2, CIC, CSN2, DR1, DST, E2F1, ELAVL1, GAPDH, HDAC1, HMGA1, KAT2B, LMO4, MYC, NFYA, NFYB, POGZ, SMAD2, SMAD3, SNX2,
SP1, SREBF2, SRSF1, SUB1, TAF1, TAF11, TAF12, TAF6, TBP, TBPL2, TP73, TRIM27, UBC, USF3, ZDHHC17

Link: http://www.ncbi.nlm.nih.gov/gene/4802
